Phenotype: resistance to chemicals: increased (phytosphingosine)
Species: Saccharomyces cerevisiae S288C
Database: Saccharomyces Genome Database phenotype annotations
Parent terms: is a resistance to chemicals: increased

Genes whose perturbation gives this phenotype (11):
- AKR2 (putative palmitoyltransferase AKR2): overexpression, classical genetics PMID:16227572
- BUL1 (ubiquitin-ubiquitin ligase BUL1): null, classical genetics PMID:15190065
- BUL2 (ubiquitin-ubiquitin ligase BUL2): null, classical genetics PMID:15190065
- GNP1 (glutamine permease GNP1): unspecified, classical genetics PMID:15190065
- TAT1 (amino acid transporter TAT1): overexpression, classical genetics PMID:15190065
- TAT2 (aromatic amino acid transmembrane transporter TAT2): overexpression, classical genetics PMID:15190065
- TVP38 (Tvp38p): overexpression, classical genetics PMID:16227572
- UBI4 (ubiquitin): null, classical genetics PMID:15190065
- UBP11 (ubiquitin-specific protease UBP11): overexpression, classical genetics PMID:15190065
- UBP5 (putative ubiquitin-specific protease UBP5): overexpression, classical genetics PMID:15190065
- YSR3 (sphinganine kinase YSR3): null, classical genetics PMID:15190065
